# RED BLOOD CELL COUNT

Organism: Homo sapiens
Source: Enrichr library GWAS Catalog 2025
Set type: genes mapped to variants associated with a trait
Resource: https://www.ebi.ac.uk/gwas

Genes (545):
CTIF, SLC2A1, BCL11B, UNCX, SRSF5, G6PD, PRKCE, RRM2B, HLF, SP1, PLEKHA6, KIT, DPP8, CYP1A2, CTDSPL, EXOC3L2, ZNF462, MEF2C, TENT5C, TIE1, LY75, ATM, MIDN, EIF2AK4, GMPR,
WBP1L, STK36, SLC12A7, VPS13B, PFKM, CGNL1, SYNGR2, BAZ1A, ARMH4, CACNA1C, PTGER4, TUBB1, ETV6, TRIM58, NDOR1, THRB, MAFF, HOXD11, MYO16, DST, FBXO7, UBE2E2, AFDN, HLA-DQA2, MYB,
H2AZ2, PRKAR1B, HSF2, RAD51B, BCL11A, FOCAD, RERG, VCF1, GAS6, FAM222B, PHGDH, TFR2, EPO, BMAL1, GFI1B, SYCE3, TSPAN9, NRIP1, MARK4, PRKAG2, JAK2, CDKN2D, MAMLD1, TTC13, SEMA3D,
ARID1B, ACTL6B, ITIH3, COMMD6, ACMSD, PSMD9, ABO, MYNN, DNM3, GSPT1, ANP32B, ALDH6A1, CDA, TRIM34, MAP4K5, DENND2B, TBC1D4, FGD5, FAM117A, ZEB2, HOXA9, COPZ1, LAMC1, MAFB, AUTS2,
LRRC71, WBP2, SAE1, MRPL22, SOX6, E2F2, PARP11, TYMP, RAB4B, PTEN, LHX3, WSB2, STRADA, HNF4G, SPIRE1, PPP2R1B, TNRC6B, HSD17B6, ATP6V1G3, LMO2, MAST2, MYO15A, TYRO3, L3MBTL3, BRF1,
STARD13, EIF2B5, AKAP9, IGDCC4, KLHDC7B, NRBF2, EDNRA, GDF2, EIF4G1, LSR, CIMAP1B, SOS2, TEX9, PIK3CA, SHLD2, HDDC2, MTHFR, MNS1, NHERF2, MAX, KIF20B, SPRED2, SMIM1, PIM1, PPP4R3A,
MLXIP, SPTA1, SH2B3, CGGBP1, PLCB3, TLE3, NFIB, HK1, AFF1, TFCP2L1, ATP8B1, FBXL5, SPPL2C, PLEC, FUT8, IQGAP2, SLC25A37, LIN54, HLA-DQB1, IFITM2, MED20, NREP, MPZL2, FAM13A, KLRC3,
FAM234A, H1-0, WIPI2, EPB41L5, KDM2A, SLC7A10, THADA, MECOM, SRPRB, KLF7, CDK6, BTRC, SMAD7, EXOSC9, PPIA, EGLN1, PSD4, CEBPA, PROX1, FMN1, FCGR2B, RGS3, FRMD4A, SNX8, DR1,
FAAP24, EP400, LCAT, GYPB, ERG, RUNX1, ITSN1, HLA-DRB1, ALAS2, MARCHF8, TERT, HBA1, RREB1, HFE, CPS1, QKI, MAPT, CALD1, CD36, LONP1, PCK1, FIP1L1, GCKR, GPATCH2L, FBLN1,
CCDC92, UGCG, ARHGEF40, KANSL1, WNT7B, ARK2N, ULK4, TRIM68, USP1, KLRC2, FOXO1, RALGAPA1, PSMA3, OR10Z1, ZBTB16, MIPOL1, A4GALT, RIGI, WNT3, GTF3C1, PTBP1, PEX6, POP7, HAMP, ANK1,
VEGFB, FBRSL1, FLOT2, PIGC, KLF16, TRPS1, AFF3, CCND3, HBG2, BNIP3L, HLA-C, NDUFAF6, SLC14A2, HLA-A, TF, ZYG11A, POGLUT3, SBF2, CA8, DHRS3, TMC8, ZNRF3, HEBP1, PDIA2, HBZ,
SEMA3C, B4GALT1, EGLN2, PRR5L, EXOC3, H1-6, GADD45A, LSM4, RCL1, PKLR, VLDLR, DOT1L, TNFRSF13B, VAV2, PRDM8, TMPRSS6, IRF2BP2, GFOD2, PNPLA1, RAB11A, TBC1D12, TAF4B, ESR2, CD164, SETD1A,
CPEB4, CLCNKB, AXL, IKZF1, ANKRD17, NFE2L1, TAF3, LTBP4, ADGRL4, CROCC, TRMT61A, HLA-E, TBX6, NRG4, AXIN1, NR2E3, PIEZO1, HIVEP1, CRAT, ZDHHC19, MOSPD3, PCIF1, CLDN14, TRAF3, MAST1,
UGT8, DNAJC24, BCL2, RAI14, OVOL2, GCDH, KLF1, JAG1, FGF5, FARSA, BYSL, RASA2, HSP90AB1, BTG2, PRRG2, BCAS1, NUP205, ARID2, BACH2, SIM2, PFAS, LIPC, RSPO3, SSH2, CLCN5,
FCGRT, JAG2, SPPL2A, PDGFRA, INS-IGF2, MTX1, ABCC6, HMGCL, AZGP1, KAT2B, MFSD2B, MFSD2A, ZC3H4, TUBD1, NPLOC4, SENP7, TAF4, STN1, SORBS1, GLIS3, GYPA, SLC39A8, LY75-CD302, HBS1L, PCSK6,
ZMIZ2, ZNF423, DUSP14, TRIM33, TMEM258, XPO7, CCND2, UBE2Q2, ZNF106, RORA, BCCIP, PTPRC, ELL, FAS, NCOA7, MICALL2, CXCL12, PPARG, TAF5L, FOXP1, PDE10A, KDM4A, FLAD1, PBX1, ATP13A3,
PTPN2, ATR, MCM4, MACIR, UNC119B, SUSD1, ATXN2, ALDH1A2, NOL4L, AKAP8L, NGF, HBM, ABCA7, NPRL3, TRIM6-TRIM34, PRIM1, BBOF1, HBQ1, NEUROD2, DNAH2, DHX32, HLA-DQA1, UBXN6, PRDM16, ZNF217,
TMCC2, ZNF641, BET1L, HMGB1, HAPLN4, ZBTB7A, CSRP3, ACO1, BCAS3, TTBK1, HLCS, HLA-B, KLF6, ACOXL, EIF4G3, SHROOM3, ATP2B4, DYNC2LI1, USP49, IRAG1, ACADS, SLC40A1, ANGPT1, NCOA4, EDN1,
CCDC78, HVCN1, ZFPM2, PIBF1, LUC7L, PGAP6, RICTOR, PXK, TPD52L3, CHURC1-FNTB, ZFPM1, PLCL2, TIMM23B, CNTN2, RNPEPL1, KCNN4, CTF1, SPATA6L, AOPEP, ZFYVE1, KCNC4, CTBP2, DEGS1, CDK5, ZFAT,
OTUD4, SALL1, SMARCD3, POMP, TXNL4B, HDGFL2, KRI1, CAPN15, LENEP, ITGA1, ZBTB38, SH2B1, KCNJ12, ATP11A, CC2D2A, MTFR1L, RPS15, CEP57L1, CUX2, MN1, MYO9A, DENND4A, ZAN, MITF, HNF4A,
TMC6, RGS14, SLC34A1, SPTBN1, VEGFA, THAP11, PLIN4, AKAP13, AK1, SPECC1, INO80, COBLL1, R3HDM2, LSM3, GPRC5A, RFTN2, AP3D1, METTL16, TOX2, CCT3, NOSIP, PKN2, WWOX, TRAF3IP3, FNTB,
TOP1, GMDS, MDM2, COPS7A, VIL1, SLC20A2, DHX38, BORCS7, ADISSP, LMAN2, SERTAD2, UBE2E3, SPATA33, MYRF, SMURF1, CASZ1, TP53, EGLN3, KLHL29, ZFP36L2
